# Ehlers-Danlos syndrome classic-like 1

Organism: Mus musculus
Source: Alliance of Genome Resources disease annotations
Evidence codes: IEA electronic annotation

An Ehlers-Danlos syndrome that is characterized by hyperextensible skin, hypermobile joints, and tissue fragility and that has material basis in omozygous or heterozygous mutation in the tenascin-XB gene (TNXB) on chromosome 6p21.

Associated genes (1):
- Tnxb (tenascin XB): implicated via orthology, IEA based on TNXB (Hsa)

Identifier: DOID:0080731
Synonyms: EDSCLL; EDS due to TNX deficiency; Ehlers-Danlos-like syndrome due to tenascin-X deficiency; Ehlers-Danlos syndrome caused by tenascin-X deficiency; Ehlers-Danlos syndrome, classic-like; Ehlers-Danlos syndrome due to tenascin-X deficiency
Parent terms: is a autosomal recessive disease; is a Ehlers-Danlos syndrome
